# PMC9910798-pcbi.1010847.s002.xlsx-TableM CAU-NAC-PUT-CR-Region Specific LRRK2 Interactomes By DEA - Threshold 9 LRRK2

Organism: Homo sapiens
Source: Enrichr library Rummagene kinases
Set type: gene sets mined from supplementary tables of open-access papers
Resource: https://rummagene.com/

Genes (16):
DBN1 RBBP7 NUP133 ATP2A2 PPP2R2A SF3B2 NEK1 MLLT3 TRAF2 MPRIP FAM184A PPP1CA PLK1 PTCD3 NFATC2 OPA1

Study: PMC9910798
